# RERE complex subunits

Organism: Homo sapiens
Source: HGNC gene groups

The transcriptional regulator RERE/Atrophin-2 (RERE) is required for the normal patterning of the early vertebrate embryo, including the central nervous system, pharyngeal arches, and limbs. Consistent with a role as a transcriptional corepressor, RERE binds histone deacetylase 1 and 2 (HDAC1/2), and orphan nuclear receptors such as Tlx (approved symbol NR2E1). References: PMID:35973051, PMID:17576618, PMID:18451879, PMID:40966515.

Members (3):
- HDAC2 (histone deacetylase 2)
- HDAC1 (histone deacetylase 1)
- RERE (arginine-glutamic acid dipeptide repeats)

Identifier: HGNC group 3799
Parent terms: subgroup of Class I HDAC complexes
